Organism: Mus musculus
Source: miEAA, miRWalk GO mature

microRNAs (1):
mmu-miR-340-5p

microRNA set: GO0000178 exosome rnase complex
